Elevated expression in Rectum Adenocarcinoma (TCGA) (cancer)
Homo sapiens, Human Protein Atlas

Genes (172):
- ACE2: (group enriched, 23.8 pTPM)
- ACSL5: (cancer enhanced, 159.3 pTPM)
- ACSL6: (group enriched, 6.3 pTPM)
- AIFM3 (AIF family member 3): (group enriched, 16.1 pTPM)
- ANKRD40CL: (group enriched, 21.7 pTPM)
- ANKS4B: (cancer enhanced, 8.0 pTPM)
- ANO9: (cancer enhanced, 25.4 pTPM)
- APOBEC1: (group enriched, 2.5 pTPM)
- AQP8: (cancer enhanced, 10.5 pTPM)
- AREG: (cancer enhanced, 166.5 pTPM)
- ASCL2: (group enriched, 96.8 pTPM)
- ATOH1: (cancer enhanced, 8.1 pTPM)
- ATP10B: (cancer enhanced, 44.0 pTPM)
- ATP2C2: (cancer enhanced, 31.8 pTPM)
- AXIN2: (cancer enhanced, 77.0 pTPM)
- BCL2L14: (group enriched, 10.4 pTPM)
- BCL2L15: (cancer enhanced, 23.8 pTPM)
- BMP4: (cancer enhanced, 83.8 pTPM)
- BNIP5: (group enriched, 12.5 pTPM)
- BTNL3: (cancer enhanced, 7.2 pTPM)
- BTNL8: (group enriched, 6.7 pTPM)
- C3orf85: (cancer enhanced, 3.2 pTPM)
- C5orf52 (chromosome 5 open reading frame 52): (cancer enhanced, 2.2 pTPM)
- CA1: (group enriched, 38.9 pTPM)
- CA4: (cancer enhanced, 30.9 pTPM)
- CA7: (cancer enhanced, 2.0 pTPM)
- CASP5: (group enriched, 6.7 pTPM)
- CCL15: (group enriched, 44.4 pTPM)
- CCL24: (group enriched, 110.7 pTPM)
- CDCA7: (cancer enhanced, 92.1 pTPM)
- CDH17 (cadherin 17): (group enriched, 243.5 pTPM)
- CDHR1: (cancer enhanced, 24.8 pTPM)
- CDX1: (group enriched, 203.5 pTPM)
- CDX2: (group enriched, 90.2 pTPM)
- CEACAM1: (cancer enhanced, 128.5 pTPM)
- CEACAM5: (cancer enhanced, 2245.2 pTPM)
- CEACAM6: (cancer enhanced, 1052.8 pTPM)
- CEACAM7: (cancer enhanced, 105.7 pTPM)
- CFTR: (group enriched, 43.7 pTPM)
- CHP2: (cancer enhanced, 20.5 pTPM)
- CHST5: (group enriched, 14.9 pTPM)
- CLC: (cancer enhanced, 3.6 pTPM)
- CLCA1: (group enriched, 65.8 pTPM)
- CLRN3: (cancer enhanced, 66.1 pTPM)
- CRIPTO (cripto, EGF-CFC family member): (group enriched, 35.0 pTPM)
- CXCL3: (group enriched, 40.0 pTPM)
- CYP2W1: (cancer enhanced, 30.6 pTPM)
- DACH1: (cancer enhanced, 15.5 pTPM)
- DEFA6 (defensin alpha 6): (group enriched, 70.3 pTPM)
- DMBT1: (group enriched, 107.3 pTPM)
- DPEP1: (group enriched, 210.7 pTPM)
- EDAR: (cancer enhanced, 8.8 pTPM)
- EFNA2: (cancer enhanced, 16.7 pTPM)
- EPHB2: (cancer enhanced, 72.5 pTPM)
- EPS8L3: (group enriched, 98.7 pTPM)
- EREG: (cancer enhanced, 23.2 pTPM)
- FABP1: (group enriched, 2030.1 pTPM)
- FABP2: (group enriched, 4.6 pTPM)
- FAM3D: (cancer enhanced, 371.8 pTPM)
- FERMT1: (cancer enhanced, 66.0 pTPM)
- FFAR4: (cancer enhanced, 5.6 pTPM)
- FRMD1: (group enriched, 4.6 pTPM)
- FSIP1: (group enriched, 5.8 pTPM)
- GAL3ST2: (group enriched, 8.7 pTPM)
- GLRA2: (cancer enhanced, 1.7 pTPM)
- GPA33: (group enriched, 110.1 pTPM)
- GPR35: (group enriched, 70.2 pTPM)
- GPX2: (cancer enhanced, 1138.3 pTPM)
- GRIN2B: (cancer enhanced, 1.1 pTPM)
- GRM8: (group enriched, 6.5 pTPM)
- GUCA2A: (group enriched, 55.8 pTPM)
- GUCY2C: (group enriched, 37.9 pTPM)
- HEPH: (cancer enhanced, 80.1 pTPM)
- HNF4A: (cancer enhanced, 129.2 pTPM)
- HOXB9: (cancer enhanced, 68.6 pTPM)
- IGKV1D-12: (cancer enhanced, 27.3 pTPM)
- IHH: (cancer enhanced, 46.7 pTPM)
- INSL5: (group enriched, 4.4 pTPM)
- ISX: (cancer enhanced, 11.3 pTPM)
- ITLN1: (group enriched, 117.2 pTPM)
- ITLN2: (group enriched, 13.3 pTPM)
- IZUMO2: (cancer enhanced, 1.5 pTPM)
- KRT20: (group enriched, 136.2 pTPM)
- KRT40: (cancer enriched, 6.0 pTPM)
- LCN15: (group enriched, 134.4 pTPM)
- LEFTY1: (cancer enhanced, 132.5 pTPM)
- LGALS4: (group enriched, 664.1 pTPM)
- LGALS9B: (cancer enhanced, 7.1 pTPM)
- LGALS9C: (cancer enhanced, 2.9 pTPM)
- LGR5: (group enriched, 29.4 pTPM)
- LHFPL7: (group enriched, 8.9 pTPM)
- LRRC19: (group enriched, 8.0 pTPM)
- LY6G6D (lymphocyte antigen 6 family member G6D): (group enriched, 25.3 pTPM)
- LY6G6F-LY6G6D: (cancer enhanced, 1.3 pTPM)
- LYPD8: (group enriched, 33.2 pTPM)
- MAB21L2: (cancer enhanced, 4.3 pTPM)
- MAGEB17: (group enriched, 5.0 pTPM)
- MEP1A: (group enriched, 63.0 pTPM)
- MGAM2: (group enriched, 2.9 pTPM)
- MISP: (cancer enhanced, 174.3 pTPM)
- MOGAT3: (cancer enhanced, 17.2 pTPM)
- MS4A12: (group enriched, 15.2 pTPM)
- MUC12: (group enriched, 52.2 pTPM)
- MUC13: (group enriched, 380.6 pTPM)
- MUC2: (group enriched, 127.0 pTPM)
- MYADML2: (cancer enhanced, 2.0 pTPM)
- MYB: (group enriched, 35.7 pTPM)
- MYO1A: (group enriched, 25.8 pTPM)
- MYO7B: (group enriched, 42.5 pTPM)
- NAT2: (cancer enhanced, 5.8 pTPM)
- NKD1 (NKD inhibitor of Wnt signaling pathway 1): (cancer enhanced, 13.5 pTPM)
- NOS2: (group enriched, 15.6 pTPM)
- NOX1: (group enriched, 138.9 pTPM)
- NOXO1: (cancer enhanced, 23.9 pTPM)
- NPSR1: (group enriched, 4.5 pTPM)
- NR1I2: (group enriched, 19.0 pTPM)
- NXPE1: (group enriched, 10.7 pTPM)
- NXPE2: (group enriched, 2.0 pTPM)
- NXPE4 (neurexophilin and PC-esterase domain family member 4): (group enriched, 19.2 pTPM)
- OLFM4: (group enriched, 758.1 pTPM)
- PDX1: (group enriched, 11.2 pTPM)
- PF4: (group enriched, 3.0 pTPM)
- PHGR1: (group enriched, 544.7 pTPM)
- PLA2G10: (group enriched, 20.1 pTPM)
- PLCB4: (cancer enhanced, 46.7 pTPM)
- POF1B (POF1B actin binding protein): (cancer enhanced, 71.1 pTPM)
- POU5F1B: (cancer enhanced, 9.8 pTPM)
- PPBP: (group enriched, 27.6 pTPM)
- PPP1R14D: (cancer enhanced, 90.9 pTPM)
- PRSS3: (group enriched, 185.4 pTPM)
- PTPRO (protein tyrosine phosphatase receptor type O): (group enriched, 23.4 pTPM)
- R3HDML: (group enriched, 9.6 pTPM)
- RBP2 (retinol binding protein 2): (group enriched, 11.1 pTPM)
- REG4: (group enriched, 425.5 pTPM)
- RETNLB: (group enriched, 37.0 pTPM)
- RFLNA: (group enriched, 21.2 pTPM)
- RNF186 (ring finger protein 186): (cancer enhanced, 26.1 pTPM)
- RNF43: (group enriched, 97.8 pTPM)
- RUBCNL (rubicon like autophagy enhancer): (group enriched, 54.6 pTPM)
- RXFP4: (cancer enhanced, 3.1 pTPM)
- SATB2: (cancer enhanced, 32.7 pTPM)
- SLC12A2: (cancer enhanced, 103.7 pTPM)
- SLC26A3: (group enriched, 94.8 pTPM)
- SLC35D3: (group enriched, 4.7 pTPM)
- SLC5A1: (cancer enhanced, 30.1 pTPM)
- SMIM44: (group enriched, 3.0 pTPM)
- SPACA3: (cancer enhanced, 2.3 pTPM)
- SPINK4: (group enriched, 592.9 pTPM)
- SPMIP10: (cancer enhanced, 1.0 pTPM)
- STYXL2: (group enriched, 20.4 pTPM)
- SULT1B1: (group enriched, 14.7 pTPM)
- TBX10: (cancer enhanced, 4.0 pTPM)
- TLDC2: (cancer enhanced, 19.8 pTPM)
- TM4SF20: (group enriched, 8.8 pTPM)
- TMEM150B: (cancer enhanced, 23.4 pTPM)
- TMEM236: (cancer enhanced, 2.9 pTPM)
- TMEM238L (transmembrane protein 238 like): (cancer enhanced, 16.7 pTPM)
- TMIGD1 (transmembrane and immunoglobulin domain containing 1): (group enriched, 3.5 pTPM)
- TNNC2: (group enriched, 57.9 pTPM)
- TRABD2A: (group enriched, 65.1 pTPM)
- TRIM15: (cancer enhanced, 12.9 pTPM)
- TRIM31: (cancer enhanced, 9.9 pTPM)
- TSPAN8: (group enriched, 870.2 pTPM)
- TUBAL3: (cancer enhanced, 4.7 pTPM)
- UGT2B17: (group enriched, 29.2 pTPM)
- URAD: (group enriched, 2.9 pTPM)
- VIL1: (group enriched, 254.5 pTPM)
- VIP: (group enriched, 10.2 pTPM)
- WNK4: (group enriched, 19.3 pTPM)
- XK: (cancer enhanced, 8.7 pTPM)
- ZG16: (group enriched, 34.2 pTPM)
- ZNF511-PRAP1: (cancer enhanced, 11.0 pTPM)
